# positive regulation of synaptic plasticity (GO:0031915)

Organism: Homo sapiens
Source: miEAA, GO Annotations indirect mature

microRNAs (157):
hsa-miR-574-3p, hsa-miR-877-3p, hsa-miR-5195-5p, hsa-miR-567, hsa-miR-660-3p, hsa-miR-1-3p, hsa-miR-6778-5p, hsa-miR-7111-5p, hsa-miR-30a-5p, hsa-miR-765, hsa-miR-4632-5p, hsa-miR-548aj-5p, hsa-miR-137-3p, hsa-miR-6876-5p, hsa-miR-5693, hsa-miR-575, hsa-miR-18a-3p, hsa-miR-6784-5p, hsa-miR-6814-5p, hsa-miR-548f-5p, hsa-miR-6735-5p, hsa-miR-449b-5p, hsa-miR-8068, hsa-miR-5193, hsa-miR-3622b-3p,
hsa-miR-183-5p, hsa-miR-6780a-5p, hsa-miR-192-5p, hsa-miR-4675, hsa-miR-335-5p, hsa-miR-92a-3p, hsa-miR-548ao-5p, hsa-miR-583, hsa-miR-4513, hsa-miR-6879-5p, hsa-miR-18a-5p, hsa-miR-5090, hsa-miR-7150, hsa-miR-532-3p, hsa-miR-6797-5p, hsa-miR-3180-3p, hsa-miR-1304-3p, hsa-miR-193b-3p, hsa-miR-517b-3p, hsa-miR-6775-5p, hsa-miR-4713-5p, hsa-miR-6787-5p, hsa-miR-6779-5p, hsa-miR-93-3p, hsa-miR-6794-5p,
hsa-miR-128-2-5p, hsa-miR-4282, hsa-miR-6870-5p, hsa-miR-943, hsa-miR-7106-5p, hsa-miR-129-1-3p, hsa-miR-4307, hsa-miR-4536-3p, hsa-miR-6816-5p, hsa-miR-744-5p, hsa-miR-128-1-5p, hsa-miR-548aw, hsa-miR-6857-3p, hsa-miR-4716-5p, hsa-miR-517c-3p, hsa-miR-4467, hsa-miR-6859-5p, hsa-miR-5590-5p, hsa-miR-4729, hsa-miR-149-3p, hsa-miR-150-5p, hsa-miR-5585-5p, hsa-miR-128-3p, hsa-miR-548x-5p, hsa-miR-1249-5p,
hsa-miR-1273h-5p, hsa-miR-6077, hsa-miR-188-5p, hsa-miR-6805-5p, hsa-miR-6883-5p, hsa-miR-3180, hsa-miR-6825-5p, hsa-miR-6785-5p, hsa-miR-1237-5p, hsa-miR-4659b-5p, hsa-miR-10a-3p, hsa-miR-324-5p, hsa-miR-548ax, hsa-miR-1306-5p, hsa-miR-222-3p, hsa-miR-2116-3p, hsa-miR-3196, hsa-miR-19b-3p, hsa-miR-3916, hsa-miR-483-3p, hsa-miR-653-3p, hsa-miR-6799-5p, hsa-miR-3136-5p, hsa-miR-215-5p, hsa-miR-34c-5p,
hsa-miR-185-5p, hsa-miR-4679, hsa-miR-1233-5p, hsa-miR-3689a-3p, hsa-miR-9500, hsa-miR-4676-5p, hsa-miR-3125, hsa-miR-155-5p, hsa-miR-30b-3p, hsa-miR-6855-3p, hsa-miR-3914, hsa-miR-4476, hsa-miR-675-3p, hsa-miR-4779, hsa-miR-3622a-3p, hsa-miR-4659a-5p, hsa-miR-941, hsa-miR-149-5p, hsa-miR-186-5p, hsa-miR-19a-3p, hsa-miR-34a-5p, hsa-miR-4436b-3p, hsa-miR-8070, hsa-miR-3616-3p, hsa-miR-6765-3p,
hsa-miR-663a, hsa-miR-297, hsa-miR-23b-3p, hsa-miR-7843-5p, hsa-miR-517a-3p, hsa-miR-218-5p, hsa-miR-16-5p, hsa-miR-449a, hsa-miR-1914-5p, hsa-miR-4488, hsa-miR-6781-5p, hsa-miR-548g-5p, hsa-miR-1468-3p, hsa-miR-4533, hsa-miR-1908-5p, hsa-miR-3689c, hsa-miR-129-5p, hsa-miR-4776-3p, hsa-miR-3665, hsa-miR-4697-5p, hsa-miR-4439, hsa-miR-1247-3p, hsa-miR-3689b-3p, hsa-miR-615-3p, hsa-miR-4728-5p,
hsa-miR-2277-5p, hsa-miR-4716-3p, hsa-miR-5698, hsa-miR-3149, hsa-miR-4723-5p, hsa-miR-4736, hsa-miR-129-2-3p
